Organism: Rattus norvegicus
Source: Gene Ontology annotations
Aspect: molecular function
Evidence codes: ISO sequence orthology; ISS sequence or structural similarity

Genes annotated directly (1):
- Ptgr1: enables, ISS; ISO

GO term: 13-lipoxin reductase activity
Catalysis of the reaction: 15-oxo-(5S,6R)-dihydroxy-(7E,9E,11Z,13E)-eicosatetraenoate + NADH + H+ = 15-oxo-(5S,6R)-dihydroxy-(7E,9E,11Z)-eicosatrienoate + NAD+.
Identifier: GO:0036185
Parent terms: is a oxidoreductase activity, acting on the CH-OH group of donors, NAD or NADP as acceptor
